Organism: Homo sapiens
Source: HGNC gene groups

Members (32):
SLC35A1, SLC35A2, SLC35A3, SLC35A4, SLC35A5, SLC35B1, SLC35B2, SLC35B3, SLC35B4, SLC35C1, SLC35D1, SLC35D2, SLC35D3, SLC35D4, SLC35E1, SLC35E2A, SLC35E2B, SLC35E3, SLC35E4, SLC35F1, SLC35F2, SLC35F3, SLC35F4, SLC35F5, SLC35F6,
SLC35G1, SLC35G2, SLC35G3, SLC35G4, SLC35G5, SLC35G6, SLC35H1

Gene group: Solute carrier family 35 (SLC35)
References: PMID:23506892.
Identifier: HGNC group 2186
Parent terms: subgroup of Solute carrier families (SLC)
